Organism: Homo sapiens
Source: miEAA, GO Annotations indirect mature

microRNAs (18):
hsa-miR-1207-5p, hsa-miR-1908-5p, hsa-miR-218-5p, hsa-miR-378a-5p, hsa-miR-4497, hsa-miR-4763-3p, hsa-miR-4767, hsa-miR-484, hsa-miR-6077, hsa-miR-6134, hsa-miR-615-5p, hsa-miR-663a, hsa-miR-6742-5p, hsa-miR-6787-5p, hsa-miR-6820-5p, hsa-miR-7704, hsa-miR-92a-2-5p, hsa-miR-9500

microRNA set: zymogen granule exocytosis (GO:0070625)
